Organism: Homo sapiens
Source: Enrichr library Virus-Host PPI P-HIPSTer 2020
Set type: human proteins that interact, or are predicted to interact, with a virus or viral protein
Resource: http://phipster.org/

Genes (30):
- APP (amyloid beta precursor protein)
- ARRB2 (arrestin beta 2)
- ATM (ATM serine/threonine kinase)
- BAG3 (BAG cochaperone 3)
- BRCA1 (BRCA1 DNA repair associated)
- CSNK2A1 (casein kinase 2 alpha 1)
- CTNNB1 (catenin beta 1)
- EGFR (epidermal growth factor receptor)
- ELAVL1 (ELAV like RNA binding protein 1)
- EP300 (EP300 lysine acetyltransferase)
- ESR1 (estrogen receptor 1)
- EZR (ezrin)
- GRB2 (growth factor receptor bound protein 2)
- PKM (pyruvate kinase M1/2)
- RB1 (RB transcriptional corepressor 1)
- RBL1 (RB transcriptional corepressor like 1)
- SRC (SRC proto-oncogene, non-receptor tyrosine kinase)
- STAT1 (signal transducer and activator of transcription 1)
- SUMO2 (small ubiquitin like modifier 2)
- TARS1 (threonyl-tRNA synthetase 1)
- TERF2 (telomeric repeat binding factor 2)
- TRIB3 (tribbles pseudokinase 3)
- TUBA1A (tubulin alpha 1a)
- VCAM1 (vascular cell adhesion molecule 1)
- YWHAB (tyrosine 3-monooxygenase/tryptophan 5-monooxygenase activation protein beta)
- YWHAE (tyrosine 3-monooxygenase/tryptophan 5-monooxygenase activation protein epsilon)
- YWHAG (tyrosine 3-monooxygenase/tryptophan 5-monooxygenase activation protein gamma)
- YWHAH (tyrosine 3-monooxygenase/tryptophan 5-monooxygenase activation protein eta)
- YWHAQ (tyrosine 3-monooxygenase/tryptophan 5-monooxygenase activation protein theta)
- YWHAZ (tyrosine 3-monooxygenase/tryptophan 5-monooxygenase activation protein zeta)

Gene set: Human mastadenovirus D DNA polymerase (gene: E2B)
